GW654607A
Homo sapiens, Probes & Drugs

Targets (5):
- TEK (TEK receptor tyrosine kinase): biochemical pActivity 8.08; cellular pActivity 8.06
- RET (ret proto-oncogene): inhibitor; biochemical pActivity 6.19
- KDR (kinase insert domain receptor): biochemical pActivity 8.46
- DDR1 (discoidin domain receptor tyrosine kinase 1): inhibitor; biochemical pActivity 5.67
- RAF1 (Raf-1 proto-oncogene, serine/threonine kinase): biochemical pActivity 6.16
